microRNA set: ASXL2
Species: Homo sapiens
Database: miEAA, NPInter mature

microRNAs (30):
hsa-miR-3154, hsa-miR-214-3p, hsa-miR-661, hsa-miR-181b-5p, hsa-miR-502-5p, hsa-miR-196a-3p, hsa-miR-3192-5p, hsa-miR-633, hsa-miR-181c-3p, hsa-miR-7-1-3p, hsa-miR-1256, hsa-miR-30b-3p, hsa-miR-181a-3p, hsa-miR-1266-5p, hsa-miR-4262, hsa-miR-4302, hsa-miR-181d-5p, hsa-miR-624-3p, hsa-miR-516a-3p, hsa-miR-7-2-3p, hsa-miR-378a-5p, hsa-miR-198, hsa-miR-3065-3p, hsa-miR-221-3p, hsa-miR-761,
hsa-miR-516b-3p, hsa-miR-326, hsa-miR-1257, hsa-miR-628-3p, hsa-miR-384
